Transcription factor: ZNF672 (zinc finger protein 672)
Species: Homo sapiens
Database: ChEA3 tissue library, retina
Content: genes co-expressed with the factor in samples of this tissue

Co-expressed genes (300):
CACFD1, P4HTM, FAM53B, POMGNT2, HSD17B8, PHYHD1, SLC45A4, FAAH, ZNF853, GDPD5, AQP11, HDAC11, ZDHHC4, ABHD14A, CLDN3, SCAP, TM7SF2, SPTBN2, PGAM2, SELENOW, SNTA1, KCNQ1, MPP2, IPO13, ACP5,
TEX264, MGMT, DIPK1B, TMEM86A, IP6K1, HIGD2A, CSPG5, C16orf96, TRAPPC9, AK8, RHOBTB2, ECHDC3, BTD, ACO2, CNNM3, BBLN, OGDHL, CAMSAP3, TMEM9, LRRC43, NDUFA8, GGACT, TMEM141, NUDT14, CNMD,
OGDH, SMIM1, MRPS18A, DMAC1, SLC7A4, CERS4, TRAPPC6A, CYP27A1, GSTP1, TMEM205, LRRC56, PUF60, MYG1, TSTD1, CDKN1C, CHKA, EEFSEC, AGBL5, LMF1, C16orf86, IFTAP, CYB5R1, PLCD1, SLC25A11, FIS1,
AC007325.4, AKR7A2, DNAJC4, VPS51, TMEM37, VPS18, INPP5K, DCPS, TPRN, HACL2, PEX11G, TMEM151A, ECSIT, TOMM7, IFT122, GARIN5A, GPSM1, LARGE2, BAIAP2, GPR137, WBP1, GDF1, BAIAP2L2, NDUFB4, PRKCQ,
THTPA, PIP5K1C, DPP7, PRMT6, WARS2, ASPNAT, DENND1A, PAK6, GHDC, CHCHD6, RENBP, KCNQ4, CISD1, ITPK1, ST3GAL4, SFRP5, NDUFA7, TOM1, PTDSS2, PDK2, SLC16A8, ASPG, RHBDD2, GTF2IRD1, POMZP3,
SCARB1, ZNF511-PRAP1, LRRN2, UNC13D, EEIG1, RPRM, DGCR6L, KATNA1, DEAF1, SLC45A2, BTC, AC007325.2, SLC6A8, CERS1, SNX25, CDO1, TYR, CYB5R2, XXBAC-BPG181B23.6, NDUFA3, HDHD3, SF3B5, RDH5, SEMA4A, CRB3,
PNKD, COX6A1, ADPRH, NDUFA13, VPS11, SLC29A4, TMEM139, GSX2, SFTPD, VPREB3, ADRA2C, CYP2W1, NHLRC1, NPAS1, TMEM255A, OCA2, NMNAT3, OR7E14P, ABCB9, SLC5A6, LIPE, SERPINF2, TMEM125, SEC14L2, KLHDC3,
AC093787.1, RPS28P7, GORASP1, MUL1, MON1A, COX7A2L, TMEM147, SIRT2, TXNDC11, GPR143, PDPN, UPK3A, MFRP, GPAA1, CBX3P7, KLK11, LSR, CD79B, TTLL4, PTGDS, ATP6V1F, CFAP90, COX8A, NDUFB5, TMEM120A,
MMS19, KLHDC8B, EMC10, SLC16A1, TMEM222, MYBPHL, SSNA1, HLA-U, CA11, MRPL57, ARV1, SLC22A8, SULF1, COX4I2, BSG, AC090505.5, NYX, PRSS33, ARFGAP2, VEGFB, YIPF3, PTH, SOSTDC1, ADAD2, PRAP1,
NTNG1, ATP6V0E2, FBXO6, CHADL, TTR, ESPNL, ALDH4A1, LDHAL6EP, ACOX2, UQCR10, LINC03040, H2AC25, UCK1, TUBB4A, KLHL22, ZMYND15, ERI3, MYO7A, TCEA1P3, HBZ, C17orf107, RPL36AP29, CDK18, KCND2, ENTPD8,
TSC22D4, DPM2, PYGM, FAM178B, SLC24A5, B4GALT3, TREX1, PCDHGA3, PTK2B, COX6B1, AC004754.3, ABHD14B, GPR108, REEP5, POLL, SARDH, ST6GALNAC2, CDH3, SMARCE1P5, SCAMP3, DGAT1, SGTA, COX7C, TMEM256, ALG12,
RGS14, LRCOL1, C9orf50, LCN12, TMEM8B, COL9A3, TMEM191B, TMEM98, TNFRSF14, RABGGTA, VPS26B, NLRX1, KRABD3, TMEM38A, TZMP1, IL34, NDUFA1, RAPSN, RP11-1134I14.4, FGFRL1, ADAMTSL2, ACY1, BABAM2, B3GAT3, SOX10
